# Sick Sinus Syndrome 4

Organism: Homo sapiens
Source: Rat Genome Database disease ontology annotations
Evidence codes: IAGP association of genotype and phenotype

Characterized by early and progressive sinus node and atrioventricular conduction dysfunction. Caused by heterozygous mutation in the GNB2 gene on chromosome 7q22. (OMIM)

Genes annotated directly (1):
- GNB2 (G protein subunit beta 2): IAGP from ClinVar; IAGP from OMIM

Identifier: DOID:9002070
Synonyms: SSS4
Parent terms: is a sick sinus syndrome
